MOT3 (Mot3p)
Saccharomyces cerevisiae, TFLink, small-scale evidence

Targets (47):
- HXT3 (hexose transporter HXT3): tag visualisation by enzyme assay [Yeastract]; PMID 9611199, 24170807
- PHD1 (Phd1p): array technology/partial DNA sequence identification by hybridization,northern blot [Yeastract]; PMID 24170807, 23435728, 16880382
- DAN1 (Dan1p): array technology/partial DNA sequence identification by hybridization,northern blot,quantitative reverse transcription pcr [Yeastract]; PMID 20385592, 11238402, 12145211, 24170807, 14530431, 23540696
- RNR2 (ribonucleotide-diphosphate reductase subunit RNR2): array technology/partial DNA sequence identification by hybridization,tag visualisation by enzyme assay [Yeastract]; PMID 24170807, 16835445, 16880382
- KAR3 (Kar3p): tag visualisation by enzyme assay [Yeastract]; PMID 9611199, 24170807
- FUS3 (mitogen-activated serine/threonine-protein kinase FUS3): array technology/partial DNA sequence identification by hybridization,tag visualisation by enzyme assay [Yeastract]; PMID 9611199, 20385592, 24170807
- YHR140W (uncharacterized protein): northern blot [Yeastract]; PMID 23435728, 24170807
- STE6 (ATP-binding cassette a-factor transporter STE6): reverse transcription pcr [Yeastract]; PMID 24170807, 20439496
- PDH1 (putative 2-methylcitrate dehydratase): northern blot [Yeastract]; PMID 23435728, 24170807
- FUS1 (Fus1p): array technology/partial DNA sequence identification by hybridization,tag visualisation by enzyme assay [Yeastract]; PMID 24170807, 9611199, 20385592, 16880382
- AGA2 (Aga2p): array technology/partial DNA sequence identification by hybridization,northern blot [Yeastract]; PMID 24170807, 20385592, 23435728, 16880382
- RTA1 (Rta1p): tag visualisation by enzyme assay [Yeastract]; PMID 22129104, 24170807
- PDR11 (ATP-binding cassette multidrug transporter PDR11): reverse transcription pcr [Yeastract]; PMID 24170807, 19060182
- ERG6 (sterol 24-C-methyltransferase): chromatin immunoprecipitation assay,northern blot [Yeastract]; PMID 24170807, 12145211
- HXT2 (hexose transporter HXT2): array technology/partial DNA sequence identification by hybridization,tag visualisation by enzyme assay [Yeastract]; PMID 24170807, 9611199, 16880382
- ERG11 (sterol 14-demethylase): northern blot [Yeastract]; PMID 24170807, 21299653
- FLO11 (Flo11p): Identification by mass spectrometry,chromatin immunoprecipitation array,quantitative reverse transcription pcr [Yeastract]; PMID 23388641, 23540696, 24170807, 16709784
- STE2 (alpha-factor pheromone receptor STE2): array technology/partial DNA sequence identification by hybridization,reverse transcription pcr [Yeastract]; PMID 24170807, 16880382, 20439496
- ZRT1 (high-affinity Zn(2+) transporter ZRT1): array technology/partial DNA sequence identification by hybridization,chromatin immunoprecipitation array,northern blot [Yeastract]; PMID 15343339, 20385592, 16880382, 23435728, 24170807
- SPS100 (Sps100p): northern blot [Yeastract]; PMID 23435728, 24170807
- RNR4 (ribonucleotide-diphosphate reductase subunit RNR4): tag visualisation by enzyme assay [Yeastract]; PMID 16835445, 24170807
- HXT4 (hexose transporter HXT4): tag visualisation by enzyme assay [Yeastract]; PMID 9611199, 24170807
- ATO3 (putative ammonium permease ATO3): northern blot [Yeastract]; PMID 23435728, 24170807
- FIG1 (Fig1p): array technology/partial DNA sequence identification by hybridization,northern blot [Yeastract]; PMID 20385592, 23435728, 24170807
- SST2 (GTPase-activating protein SST2): array technology/partial DNA sequence identification by hybridization,tag visualisation by enzyme assay [Yeastract]; PMID 24170807, 9611199, 20385592, 16880382
- ERG9 (bifunctional farnesyl-diphosphate farnesyltransferase/squalene synthase): northern blot [Yeastract]; PMID 24170807, 12145211
- RNR3 (ribonucleotide-diphosphate reductase subunit RNR3): quantitative reverse transcription pcr,tag visualisation by enzyme assay [Yeastract]; PMID 16835445, 23540696, 24170807
- ERG2 (C-8 sterol isomerase ERG2): chromatin immunoprecipitation assay,northern blot [Yeastract]; PMID 24170807, 12145211, 21299653
- ERG28 (Erg28p): array technology/partial DNA sequence identification by hybridization,reverse transcription pcr [Yeastract]; PMID 24068973, 20385592, 16880382, 24170807
- ANB1 (translation elongation factor eIF-5A): array technology/partial DNA sequence identification by hybridization,electrophoretic mobility shift assay,northern blot,quantitative reverse transcription pcr [Yeastract]; PMID 14665463, 20385592, 11238402, 16880382, 24170807, 14530431 and 2 more
- SUC2 (beta-fructofuranosidase SUC2): tag visualisation by enzyme assay [Yeastract]; PMID 9611199, 24170807, 10982825
- RTN2 (Rtn2p): northern blot [Yeastract]; PMID 23435728, 24170807
- TIR1 (GPI-anchored mannoprotein): array technology/partial DNA sequence identification by hybridization,northern blot [Yeastract]; PMID 20385592, 11238402, 24170807
- DAN4 (Dan4p): array technology/partial DNA sequence identification by hybridization,northern blot [Yeastract]; PMID 20385592, 11238402, 24170807
- TIR3 (Tir3p): array technology/partial DNA sequence identification by hybridization,northern blot [Yeastract]; PMID 24170807, 20385592, 11238402, 16880382
- CWP2 (Cwp2p): array technology/partial DNA sequence identification by hybridization,northern blot [Yeastract]; PMID 24170807, 20385592, 16880382, 11292809
- PHM8 (bifunctional nucleotidase/lysophosphatidic acid phosphatase): northern blot [Yeastract]; PMID 23435728, 24170807
- TIR4 (Tir4p): northern blot [Yeastract]; PMID 11238402, 24170807
- ARO9 (aromatic-amino-acid:2-oxoglutarate transaminase): Identification by mass spectrometry,array technology/partial DNA sequence identification by hybridization [Yeastract]; PMID 20385592, 23388641, 24170807
- YJL218W (acetyltransferase): array technology/partial DNA sequence identification by hybridization,northern blot [Yeastract]; PMID 24170807, 20385592, 23435728, 16880382
- CYC1 (cytochrome c isoform 1): array technology/partial DNA sequence identification by hybridization,tag visualisation by enzyme assay [Yeastract]; PMID 24170807, 9611199, 16880382
- AGA1 (Aga1p): array technology/partial DNA sequence identification by hybridization,northern blot,tag visualisation by enzyme assay [Yeastract]; PMID 9611199, 20385592, 23435728, 24170807
- LEU2 (3-isopropylmalate dehydrogenase): tag visualisation by enzyme assay [Yeastract]; PMID 9611199, 24170807
- YHR022C (uncharacterized protein): northern blot [Yeastract]; PMID 23435728, 24170807
- HEM13 (coproporphyrinogen oxidase): array technology/partial DNA sequence identification by hybridization,electrophoretic mobility shift assay,northern blot [Yeastract]; PMID 14665463, 20385592, 16880382, 24170807, 15821125
- RSB1 (phospholipid-translocating ATPase RSB1): array technology/partial DNA sequence identification by hybridization,tag visualisation by enzyme assay,western blot [Yeastract]; PMID 24170807, 18287536, 16880382
- AUS1 (ATP-binding cassette sterol transporter AUS1): array technology/partial DNA sequence identification by hybridization,reverse transcription pcr [Yeastract]; PMID 24170807, 16880382, 19060182
